GeneRIF Biological Term Annotations
Organism: Homo sapiens
Source: Harmonizome
Statements describing functions of genes distilled from biomedical publications

proliferationreview: CAV1, GAST, TGFB1
siteii: CXCL8, CXCR1, CXCR2
glucosedecreased: ADCY5, CCNL1
pex26p: PEX1, PEX26, PEX6
a2mvalval: A2M, MPO
usp16runx1: RUNX1, USP16
cdc37hsp90: CDC37, HSP90AA1, TARDBP
granulessgs: G3BP1, SND1
forkheadassociated: APLF, CHEK2, MDC1, NBN
helixes: AR, KLK3
proliferationsocs3: SOCS3, STAT1, STAT3
phosphatasedependent: CAV1, KDR, NPC1L1, PTEN, PTPN11, VEGFA
lactose: IFNG, LCT, LGALS1, LGALS3, LGALS7, MCM6
argininemethylated: ITGA2B, SPI1
fatspecific: CIDEC, EGR1, PNPLA2
formselective: CYP2C19, CYP2C9
mir1292mir335sox4semaphorinplexin: MIR129-2, MIR335, SOX4
substrateenzyme: GSK3B, RELB
sited: GIP, GIPR
mir499ag: MIR149, MIR499A
hydroxyureamediated: BLM, MUS81, WRN
cdcl2: ERCC1, MSH2
brainblood: AKT3, MTOR, PIK3CA
cdc42wasp: CDC42, ITGB2
casitas: CBL, SRC
hip55: DBNL, MAPK8, PRAM1, SH3BP2, SH3KBP1
c4bq0: C4B, CYP21A2
cdc25acdk2independent: CDC25A, CDC45, CDK2, CHEK1
progressionpromoting: CSF2, CSF3
affectd: KCNQ2, PON1, TFRC
